ECHDC1 (Homo sapiens): relations recorded in curated interaction databases

ECHDC1 interacts with AIFM2 (BioGRID) [PMID 33961781]; APLNR (BioGRID) [PMID 33961781]; APP (BioGRID) [PMID 21832049]; AQP3 (BioGRID) [PMID 33961781]; BCAR1 (BioGRID) [PMID 33001583]; CCNF (BioGRID) [PMID 36114006]; CDK7 (BioGRID) [PMID 36042349]; CFTR (IntAct) [PMID 36012204]; DUSP1 (BioGRID) [PMID 27432908]; DUSP28 (BioGRID) [PMID 27432908]; EFHD2 (BioGRID) [PMID 35831314]; EVA1C (BioGRID) [PMID 33961781]; FAM174A (BioGRID) [PMID 33961781]; FBXW7 (BioGRID) [PMID 33658012]; FFAR1 (BioGRID) [PMID 33961781]; GBF1 (BioGRID) [PMID 31519766]; GGA1 (IntAct/BioGRID) [PMID 27173435]; GORASP2 (IntAct/BioGRID) [PMID 32296183]; GPR182 (BioGRID) [PMID 33961781]; GPR45 (BioGRID) [PMID 33961781]; GPR84 (BioGRID) [PMID 33961781]; H2BC9 (IntAct/BioGRID) [PMID 30021884]; HNRNPH1 (BioGRID) [PMID 26760575]; HSCB (IntAct/BioGRID) [PMID 28380382]; IL13RA2 (IntAct/BioGRID) [PMID 28514442, 33961781].
ECHDC1 interacts with KIF14 (BioGRID) [PMID 31586073]; LRRK2 (IntAct) [PMID 31046837]; MAGEF1 (BioGRID) [PMID 33961781]; MAP1B (BioGRID) [PMID 35777956]; MAPKAPK2 (BioGRID) [PMID 35831314]; MFSD4A (BioGRID) [PMID 33961781]; MOK (IntAct/BioGRID) [PMID 30021884]; NPSR1 (BioGRID) [PMID 33961781]; NR2C2 (BioGRID) [PMID 30463901]; OXCT2 (BioGRID) [PMID 27499296]; P2RY8 (BioGRID) [PMID 33961781]; PARP1 (BioGRID) [PMID 35013556]; PGAM1 (BioGRID) [PMID 35831314]; PLD5 (BioGRID) [PMID 33961781]; PLEKHA4 (BioGRID) [PMID 31091453]; PNP (BioGRID) [PMID 26344197]; POU2F1 (BioGRID) [PMID 35831314]; PRNP (IntAct/BioGRID) [PMID 29791485]; RMDN1 (BioGRID) [PMID 26344197]; SCLT1 (IntAct/BioGRID) [PMID 26638075]; SERBP1 (BioGRID) [PMID 33961781]; SNAP47 (IntAct/BioGRID) [PMID 27173435]; SPRTN (BioGRID) [PMID 33567341]; TMEM108 (BioGRID) [PMID 33961781]; TNFSF11 (BioGRID) [PMID 33961781].
ECHDC1 interacts with TRIM28 (BioGRID) [PMID 29955894]; VIPR1 (BioGRID) [PMID 33961781]; VKORC1 (BioGRID) [PMID 21103663]; WIPI2 (IntAct) [PMID 20562859]; ZRANB1 (BioGRID) [PMID 35944360].